Organism: Rattus norvegicus
Source: miEAA, GO Annotations indirect mature

microRNAs (1):
rno-miR-30a-5p

microRNA set: negative regulation of lysosome organization (GO:1905672)
